Pathway: p63 transcription factor network
Species: Mus musculus
Database: NCI-Nature Pathway Interaction Database, Enrichment Map gene sets
Note: members projected from human orthologs

Genes (1):
- Trp63 (transformation related protein 63)
